Rna helicases (RNAHEL)
Drosophila melanogaster, FlyBase gene groups

Identifier: FBgg0001589
Parent terms: subgroup of Helicases (HEL)
Child terms with annotated genes: Unclassified rna helicases (RNAHEL-U) (2); Ski2-like rna helicases (SKI2) (3); Deah-box rna helicases (DEAH) (13); Dead-box rna helicases (DEAD) (33); Upf1-like rna helicases (UPF1) (8)

Unclassified rna helicases (RNAHEL-U) (2):
rin, Suv3

Ski2-like rna helicases (SKI2) (3):
- tst (twister)
- Brr2 (Brr2 U5 snRNP complex subunit)
- Mtr4 (Mtr4 helicase)

Deah-box rna helicases (DEAH) (13):
spn-E, mle, ath, Dhx15, CG8915, pea, Prp16, kz, CG3225, Rhau, CG32533, CG1582, l(2)37Cb

Dead-box rna helicases (DEAD) (33):
- CG8611 (uncharacterized protein)
- bel (belle)
- Dbp21E2 (DEAD box protein 21E2)
- abs (abstrakt)
- CG7878 (uncharacterized protein)
- Gem3 (Gemin 3)
- CG14443 (uncharacterized protein)
- CG10333 (uncharacterized protein)
- Rs1 (Rs1)
- Ddx1 (Dead-box-1)
- CG9630 (uncharacterized protein)
- Dbp73D (Dead box protein 73D)
- Dbp80 (Dead box protein 80)
- Rm62 (Rm62)
- CG32344 (uncharacterized protein)
- pths (porthos)
- me31B (maternal expression at 31B)
- Ddx56 (DEAD-box helicase 56)
- Prp5 (pre-mRNA processing factor 5)
- SoYb (Sister of Yb)
- CG6418 (uncharacterized protein)
- mahe (maheshvara)
- Dbp45A (DEAD box protein 45A)
- Hel25E (Helicase at 25E)
- vas (vasa)
- CG7483 (uncharacterized protein)
- BoYb (Brother of Yb)
- pit (pitchoune)
- CG10077 (uncharacterized protein)
- eIF4A (eukaryotic translation initiation factor 4A)
- CG5800 (uncharacterized protein)
- ais (aramis)
- CG9143 (uncharacterized protein)

Upf1-like rna helicases (UPF1) (8):
- Helz (Helicase with zinc finger)
- Upf1 (Upf1 RNA helicase)
- Mov10 (Mov10 RISC complex RNA helicase)
- CG6204 (uncharacterized protein)
- armi (armitage)
- CG31368 (uncharacterized protein)
- Setx (Senataxin)
- CG6701 (uncharacterized protein)
